# positive regulation of connective tissue replacement (GO:1905205)

Organism: Homo sapiens
Source: miEAA, GO Annotations mature

microRNAs (8):
hsa-miR-15b-5p, hsa-miR-16-5p, hsa-miR-195-5p, hsa-miR-199a-5p, hsa-miR-214-3p, hsa-miR-34a-5p, hsa-miR-34b-5p, hsa-miR-34c-5p
